GO term: positive regulation of unsaturated fatty acid biosynthetic process
Species: Bos taurus
Database: Gene Ontology annotations
Description: Any process that activates or increases the frequency, rate or extent of unsaturated fatty acid biosynthetic process.
Identifier: GO:2001280
Synonyms: positive regulation of unsaturated fatty acid anabolism; positive regulation of unsaturated fatty acid biosynthesis; positive regulation of unsaturated fatty acid formation; positive regulation of unsaturated fatty acid synthesis
Parent terms: is a positive regulation of fatty acid biosynthetic process; is a regulation of unsaturated fatty acid biosynthetic process
Regulates: positively regulates unsaturated fatty acid biosynthetic process
Child terms with annotated genes: positive regulation of prostaglandin biosynthetic process (4)
Aspect: biological process
Evidence codes: IEA electronic annotation

Genes annotated directly (1):
- ABCD2 (ATP binding cassette subfamily D member 2): involved in, IEA

Further genes annotated to more specific terms (4):
CD74 IL1B PLA2G3 PTGS2
